# hypogonadism

Organism: Homo sapiens
Source: GenCC gene-disease validity submissions

Genes (1):
- SOHLH1 (spermatogenesis and oogenesis specific basic helix-loop-helix 1): limited (autosomal recessive, Ambry Genetics)

Identifier: MONDO:0002146
